# plasma membrane-derived chromatophore membrane

Organism: Homo sapiens
Source: Harmonizome dataset COMPARTMENTS Text-mining Protein Localization Evidence Scores
Set type: cellular component
Association: protein-cellular component associations from automated text-mining of biomedical literature
Measurement: association by text-mining

The lipid bilayer associated with a plasma membrane-derived chromatophore; surrounds chromatophores that form complete vesicles. (Gene Ontology, GO_0042717)

Genes (19):
CLEC3A UQCRFS1 ARPP21 CLEC2B CLEC10A PPA1 TP63 NNT NME1-NME2 PROK2 NME2 LDHAL6A ATP12A ATP4A CDSN SOCS2 LDHB LDHA MGAM
